Organism: Mus musculus
Source: Gene Ontology annotations
Aspect: biological process
Evidence codes: IDA direct assay; IEA electronic annotation; IMP mutant phenotype; ISO sequence orthology; ISS sequence or structural similarity

Genes annotated directly (5):
- Clec12b (C-type lectin domain family 12, member B): involved in, ISS; ISO
- Fap (fibroblast activation protein): involved in, IDA PMID:15133496
- Or51e2 (olfactory receptor family 51 subfamily E member 2): involved in, ISS; IEA; ISO
- Tbx2 (T-box 2): involved in, IMP PMID:26486273
- Wnt5a (WNT family member 5A): involved in, IDA PMID:23569434

GO term: melanocyte proliferation
The multiplication or reproduction of melanocytes, resulting in the expansion of a cell population. A melanocyte is a pigment cell derived from the neural crest. It contains melanin-filled pigment granules, which give a brown to black appearance.
Identifier: GO:0097325
Parent terms: is a epithelial cell proliferation
